Organism: Drosophila melanogaster
Source: Gene Ontology annotations
Aspect: molecular function
Evidence codes: IEA electronic annotation

Genes annotated directly: enables, IEA (22):
Gyc89Db, Ac3, Gycbeta100B, CG43373, CG10738, CG42637, ACXD, CG3216, Ac78C, Gycalpha99B, Gyc32E, CG31183, CG33958, CG32301, Gyc76C, CG34357, Ac76E, CG32305, Ac13E, Gyc88E, rut, Gyc89Da

Further genes annotated to more specific terms (9):
ACXA, ACXB, ACXC, ACXE, CG2145, Mocs1, RNaseX25, Tsen2, Tsen34

GO term: phosphorus-oxygen lyase activity
Catalysis of the cleavage of a phosphorus-oxygen bond by other means than by hydrolysis or oxidation, or conversely adding a group to a double bond.
Identifier: GO:0016849
Parent terms: is a lyase activity
Child terms with annotated genes: tRNA-intron lyase activity (2); adenylate cyclase activity (13); guanylate cyclase activity (13); ribonuclease T2 activity (2); cyclic pyranopterin monophosphate synthase activity (1)
